Gene list: positive regulation of lamellipodium assembly
Species: Homo sapiens
Database: Harmonizome dataset GO Biological Process Annotations
Description: Any process that increases the rate, frequency or extent of the formation of a lamellipodium, a thin sheetlike extension of the surface of a migrating cell. (Gene Ontology, GO_0010592)
Link: http://amigo.geneontology.org/amigo/term/GO:0010592
Set type: biological process
Association: gene-biological process associations from curated gene annotations
Measurement: association by literature curation

Genes (12):
- ACTR3 (actin related protein 3)
- AQP1 (aquaporin 1 (Colton blood group))
- ARPC2 (actin related protein 2/3 complex subunit 2)
- BRK1 (BRICK1 subunit of SCAR/WAVE actin nucleating complex)
- CLRN1 (clarin 1)
- MTOR (mechanistic target of rapamycin kinase)
- NCKAP1 (NCK associated protein 1)
- RAC1 (Rac family small GTPase 1)
- RAC2 (Rac family small GTPase 2)
- TWF2 (twinfilin actin binding protein 2)
- WASF2 (WASP family member 2)
- WNT1 (Wnt family member 1)
